regulation of interleukin-5 production (GO:0032674)
Mus musculus, miEAA, GO Annotations indirect mature

microRNAs (21):
- mmu-miR-149-5p
- mmu-miR-153-3p
- mmu-miR-1896
- mmu-miR-1958
- mmu-miR-25-3p
- mmu-miR-3064-5p
- mmu-miR-3085-3p
- mmu-miR-3087-3p
- mmu-miR-32-5p
- mmu-miR-3470a
- mmu-miR-363-3p
- mmu-miR-367-3p
- mmu-miR-381-3p
- mmu-miR-448-3p
- mmu-miR-5101
- mmu-miR-539-3p
- mmu-miR-669f-3p
- mmu-miR-669i
- mmu-miR-669j
- mmu-miR-92a-3p
- mmu-miR-92b-3p
